# Toxicity of botulinum toxin type G (BoNT/G)

Organism: Homo sapiens
Source: miEAA, miRPathDB Reactome mature

microRNAs (1):
hsa-miR-34a-5p
